Spondyloepiphyseal Dysplasia
Homo sapiens, DisGeNET, curated associations

UMLS: C0038015
Class: Disease or Syndrome

Associated genes (16):
- TRAPPC2 (trafficking protein particle complex subunit 2): score 0.70; CTD, GENOMICS_ENGLAND; 0 papers
- CHST3 (carbohydrate sulfotransferase 3): score 0.62; CTD, GENOMICS_ENGLAND; 1 papers
- COL2A1 (collagen type II alpha 1 chain): score 0.50; CTD; 1 papers
- TRPV4 (transient receptor potential cation channel subfamily V member 4): score 0.41; CTD; 1 papers
- COL11A1 (collagen type XI alpha 1 chain): score 0.40; CTD; 1 papers
- GLB1 (galactosidase beta 1): score 0.31; CTD; 1 papers
- BCL2 (BCL2 apoptosis regulator): score 0.30; CTD; 1 papers
- COL9A1 (collagen type IX alpha 1 chain): score 0.30; CTD; 2 papers
- FLNA (filamin A): score 0.30; CTD; 1 papers
- FLT1 (fms related receptor tyrosine kinase 1): score 0.30; CTD; 1 papers
- HSPG2 (heparan sulfate proteoglycan 2): score 0.30; CTD; 2 papers
- KDR (kinase insert domain receptor): score 0.30; CTD; 1 papers
- VEGFA (vascular endothelial growth factor A): score 0.30; CTD; 1 papers
- ADAMTSL2 (ADAMTS like 2): score 0.30; CTD; 1 papers
- DLL3 (delta like canonical Notch ligand 3): score 0.30; CTD; 1 papers
- SOST (sclerostin): score 0.30; CTD; 0 papers
